# histone exchange (GO:0043486)

Organism: Caenorhabditis elegans
Source: WormEnrichr library Coexpression Predicted GO Biological Process 2018
Set type: genes predicted for the term from their co-expression with genes already linked to it

Genes (77):
ani-1, F40F8.11, zyg-12, cfp-1, icp-1, tba-1, sin-3, top-2, rpa-1, tim-1, ifet-1, pcn-1, ran-1, act-2, gld-3, meg-4, npp-8, skp-1, meg-3, cyb-1, mcm-4, jmjd-2, npp-10, drsh-1, swsn-2.2,
srrt-1, cyk-4, gpd-1, plk-1, T19H12.2, ubq-1, ubr-5, pash-1, ari-1.4, mig-5, gon-4, isw-1, mcrs-1, mcm-7, crn-1, orc-1, ced-9, tba-2, zen-4, kle-2, tlk-1, tdp-1, emb-5, meg-2, spt-16,
slx-1, lin-53, hsr-9, hcp-6, mcd-1, rcor-1, ergo-1, mes-4, lex-1, cdk-1, pole-1, sut-6, efl-1, mdt-8, mlh-1, dpl-1, bub-3, let-49, patr-1, rnr-1, mcm-10, fzy-1, wdr-5.1, bath-42, ctf-4,
rfc-3, dsh-2
